Gene set: MP_ABNORMAL_RENAL_WATER_HOMEOSTASIS
Species: Mus musculus
Database: MSigDB 2026.2.Mm, Mammalian Phenotype Ontology
Description: any anomaly in the kidney processes involved in the maintenance of an internal steady state of water in the body
Exact source: MP:0011444

Members (10):
- Adcy6 (adenylate cyclase 6)
- Akr1b1 (aldo-keto reductase family 1 member B)
- Aqp1 (aquaporin 1)
- Aqp3 (aquaporin 3)
- Aqp4 (aquaporin 4)
- Cldn2 (claudin 2)
- Grn (granulin)
- Nos1 (nitric oxide synthase 1, neuronal)
- Slc12a1 (solute carrier family 12, member 1)
- Slc9a3 (solute carrier family 9 (sodium/hydrogen exchanger), member 3)
